Gene list: Nephrotic syndrome idiopathic steroid-resistant
Species: Homo sapiens
Database: Enrichr library Rare Diseases AutoRIF ARCHS4 Predictions
Set type: genes associated with a disease
Resource: https://amp.pharm.mssm.edu/geneshot/

Genes (200):
TMEM127, RAPGEF1, GM2A, KHNYN, PXDC1, PRKCD, SDF4, PLAUR, FLVCR2, NECTIN2, SQSTM1, LGMN, XXBAC-BPG116M5.17, TNFAIP2, MSC, EHD4, SRC, SERPINA1, SBNO2, MOB3C, GLYCTK, LAP3, TYMP, ABCG8, SELENOP,
CD68, MAN2B1, PARP10, CPB2, IL1RN, C2, MVP, MMP19, NAGLU, EHD1, PLEKHO2, UGT2B7, CFB, CCR5, VSIG4, LILRB5, GRAMD1A, ITIH4, SOCS3, ARHGEF10L, NR1H4, TAP1, METRNL, SLCO2B1, IFNGR2,
APOC4-APOC2, TNFRSF14, IRAK2, SPHK1, FTL, SLC38A10, ZC3H12A, SIRPA, TNIP1, ADORA2A, PIM3, PAH, TMEM63B, PROC, SLC2A6, HNMT, CTSB, ACAA1, ANXA11, PILRA, DHX58, SLC22A1, CREG1, TRIP10, TRIM25,
CHMP4B, RELB, CTSZ, IL13RA1, NINJ1, TRAF1, LGALS9, EPHX1, PFKFB3, PLEKHM2, C1QC, ACSL1, NFKB2, AMPD3, TNS3, LILRB4, PSAP, APOH, OTC, ASGR2, TCIRG1, HLA-DRB1, SERPINF2, NR1H3, DRAM1,
OSGIN1, MST1, NUCB1, NFKBIE, TMEM51, ACP2, ARHGAP31, CXCL16, IER3, LACTB, CTSD, SQOR, C4A, TMBIM1, NFKB1, FURIN, ITIH1, ACSM5, NPC2, SLAMF7, GAA, F2, CH507-9B2.1, TNFRSF1A, TJP2,
LRP10, CEBPB, C1QA, SLC43A2, OGFR, MYO9B, SLC15A3, ANPEP, CD274, TICAM1, LHFPL2, CTSH, MAT1A, RNF19B, RAB20, MOGS, SPSB1, HEXB, CD40, C3, CYP4F2, TGOLN2, ACP5, SIGLEC1, ITIH3,
NR1I2, ABCD1, MGAT4B, GAK, FCGRT, ICAM1, BCL3, HNF4A, RRBP1, APOC1, MGAT1, WDR81, GNS, SLC2A2, CAPG, CCL15-CCL14, ACADVL, GPR84, GRINA, GRN, TNFRSF1B, MAPKAPK2, SLC16A3, KIAA2013, STAB1,
CTSA, CYP27A1, LAMP1, RAB5C, TOM1, ALDH4A1, H6PD, HELZ2, EMILIN2, CES2, SLC66A2, POR, IFI30, UNC93B1, ASL, SEPHS2, CTSL, SEC16B, PML, CYP2C9, CYP2C18, TPCN1, CD163, RAB7B, PCK2
